Organism: Mus musculus
Source: Alliance of Genome Resources disease annotations
Evidence codes: IEA electronic annotation

Associated genes (1):
- Ube2t (ubiquitin-conjugating enzyme E2T): implicated via orthology, IEA based on UBE2T (Hsa)

Disease: Fanconi anemia complementation group T
A Fanconi anemia that has material basis in compound heterozygous mutation in the UBE2T gene on chromosome 1q32.
Identifier: DOID:0111081
Synonyms: Fanconi anemia of complementation group T; FANCT
Parent terms: is a autosomal recessive disease; is a Fanconi anemia
